Organism: Homo sapiens
Source: Probes & Drugs

Targets (4):
- GRIA1 (glutamate ionotropic receptor AMPA type subunit 1): cellular pActivity 7.96
- TRPV1 (transient receptor potential cation channel subfamily V member 1): inhibitor; biochemical pActivity 6.5
- GRIN2A (glutamate ionotropic receptor NMDA type subunit 2A): cellular pActivity 7.92
- GRIN1 (glutamate ionotropic receptor NMDA type subunit 1): cellular pActivity 7.92

Compound: agatoxin 489
